Organism: Canis lupus familiaris
Source: Gene Ontology annotations
Aspect: molecular function
Evidence codes: IBA biological aspect of ancestor; IEA electronic annotation

Genes annotated directly (3):
- SYNJ1 (synaptojanin 1): enables, IEA
- INPP5B (inositol polyphosphate-5-phosphatase B): enables, IEA
- PTPMT1 (protein tyrosine phosphatase mitochondrial 1): enables, IEA

Genes annotated directly: enables, IEA; IBA (5):
- INPP5E (inositol polyphosphate-5-phosphatase E)
- INPP5J (inositol polyphosphate-5-phosphatase J)
- INPP5K (inositol polyphosphate-5-phosphatase K)
- OCRL (OCRL inositol polyphosphate-5-phosphatase)
- SYNJ2 (synaptojanin 2)

GO term: phosphatidylinositol-4,5-bisphosphate 5-phosphatase activity
Catalysis of the reaction: 1-phosphatidyl-1D-myo-inositol 4,5-bisphosphate + H2O = 1-phosphatidyl-1D-myo-inositol 4-phosphate + phosphate.
Identifier: GO:0004439
Synonyms: PI(4,5)P2 5-phosphatase activity
Parent terms: is a phosphatidylinositol phosphate 5-phosphatase activity; is a phosphatidylinositol-4,5-bisphosphate phosphatase activity
